# phospholipase D inhibitor activity

Organism: Mus musculus
Source: Gene Ontology annotations
Aspect: molecular function
Evidence codes: ISO sequence orthology

Binds to and stops, prevents or reduces the activity of phospholipase D.

Genes annotated directly (1):
- Snap91 (synaptosomal-associated protein 91): enables, ISO

Identifier: GO:0060961
Parent terms: is a phospholipase inhibitor activity
